Panel: Mendeliome (part 20 of 24)
Species: Homo sapiens
Database: PanelApp Australia gene panels (green: diagnostic grade; amber: borderline; red: low evidence)
Description: This panel was developed and is maintained by VCGS, and contains genes currently associated with Mendelian gene disorders. This excludes genes listed in the Incidentalome. It is a consensus panel used by RMH.

Genes on the panel, continued:
- SPOUT1: green, (biallelic; Neurodevelopmental disorder with poor growth, seizures, and brain abnormalities, MIM#	621154) PMID:39962046
- TNNI2 (troponin I2, fast skeletal type): green, (monoallelic; Arthrogryposis, distal, type 2B1 (MIM#601680)) PMID:17194691 PMID:25340332
- MMD2: amber, (monoallelic; Periodontitis, MONDO:0005076, MMD2-related) PMID:40663042
- SP9: green, (monoallelic; neurodevelopmental disorder MONDO:0700092, SP9-related)
- CPN1: red, (biallelic; Carboxypeptidase N deficiency MIM#212070) PMID:12560874 PMID:7437116
- CACNA1E: green, (monoallelic; Epileptic encephalopathy, early infantile, 69, MIM#618285) PMID:30343943
- DCC: green, (both monoallelic and biallelic; Mirror movements 1 and/or agenesis of the corpus callosum, OMIM #157600; Gaze palsy, familial horizontal, with progressive scoliosis, 2,OMIM # 617542) PMID:20431009 PMID:31697046
- GABRG2: green, (monoallelic; Epileptic encephalopathy, early infantile, 74 618396; Epilepsy, generalized, with febrile seizures plus, type 3 607681) PMID:11326274 PMID:11326275
- SUOX: green, (biallelic; Sulfite oxidase deficiency, MIM# 272300) PMID:9428520 PMID:15952210
- FZD2: green, (monoallelic; Autosomal dominant omodysplasia MONDO:0008123) PMID:25759469 PMID:30455931
- ERCC3: green, (biallelic; Trichothiodystrophy 2, photosensitive, MIM# 616390; Xeroderma pigmentosum, group B 61, MIM#0651) PMID:2167179 PMID:10447254
- CYP1A2: red, (unknown)
- DNAJB6: green, (monoallelic; Muscular dystrophy, limb-girdle, autosomal dominant 1 MIM#603511) PMID:26847086 PMID:26338452
- SORCS2: red, (monoallelic; Neurodevelopmental disorder, MONDO:0700092, SORCS2-related) PMID:39810752
- MAB21L2: green, (monoallelic; Microphthalmia/coloboma and skeletal dysplasia syndrome, MIM# 615877) PMID:24906020 PMID:25719200
- PLXNB1: amber, (monoallelic; Hypogonadotropic hypogonadism MONDO:0018555) PMID:35170806
- ACVR2B: red, (monoallelic; Heterotaxy, visceral, 4, autosomal 613751) PMID:9916847 PMID:30622330
- FOXP2: green, (monoallelic; Speech-language disorder-1, MIM# 602081) PMID:15877281 PMID:15983371
- EXOC2: amber, (biallelic; Neurodevelopmental disorder with dysmorphic facies and cerebellar hypoplasia, MIM# 619306; Global developmental delay) PMID:32639540
- ACTL6A: green, (monoallelic; Neurodevelopmental disorder, MONDO:0700092, ACTL6A-related) PMID:28649782 PMID:31994175
- EXOC3L2: green, (biallelic; Brain malformation renal syndrome, MIM# 620943) PMID:30327448 PMID:27894351
- BORCS5: green, (biallelic; Lysosomal storage disease, MONDO:0002561, BORCS5-related) PMID:40385417
- LAMC3: green, (biallelic; Cortical malformations, occipital, MIM#614115) PMID:21572413 PMID:34354730
- LPL: green, (both monoallelic and biallelic (but biallelic mutations cause a more severe disease form); Combined hyperlipidemia, familial, MIM# 144250; Lipoprotein lipase deficiency, MIM# 238600)
- PKD2: green, (monoallelic; Polycystic kidney disease 2, MIM# 613095)
- RPS6KA3: green, (x-linked; Coffin-Lowry syndrome MIM# 303600; Intellectual disability) PMID:6879200
- TNIK: amber, (biallelic; Mental retardation, autosomal recessive 54, MIM# 617028) PMID:27106596 PMID:23035106
- SLC52A2: green, (biallelic; Brown-Vialetto-Van Laere syndrome 2, MIM# 614707)
- PCDH10: red, (monoallelic; Autism) PMID:27567313 PMID:18621663
- OXSR1: red, (unknown)
- OGG1: red, (monoallelic; Renal cell carcinoma, clear cell, somatic MIM#144700) PMID:10987279 PMID:29305130
- DDX59: green, (biallelic; Orofaciodigital syndrome V (MIM#174300)) PMID:29127725 PMID:23972372
- CRYBA1: green, (monoallelic; Cataract 10, multiple types, MIM# 600881) PMID:9788845 PMID:14598164
- GPN2: amber, (biallelic; complex neurodevelopmental disorder MONDO:0100038; Perrault syndrome)
- MPC2: amber, (biallelic; mitochondrial pyruvate carrier deficiency, MONDO:0013877, MPC2-related) PMID:36417180
- KIF11: green, (monoallelic; Microcephaly with or without chorioretinopathy, lymphoedema, or mental retardation, MIM# 152950; MONDO:0007918) PMID:22284827 PMID:25115524
- CRIPT: green, (biallelic; Short stature with microcephaly and distinctive facies (MIM#615789); Rothmund-Thomson syndrome MONDO:0010002) PMID:24389050 PMID:27250922
- EOGT: green, (biallelic; Adams-Oliver syndrome 4, MIM#615297) PMID:23522784 PMID:31368252
- CNGA1: green, (biallelic; Retinitis pigmentosa 49 MIM#613756) PMID:33633220 PMID:32705276
- COL25A1: green, (biallelic; Fibrosis of extraocular muscles, congenital, 5, MIM# 616219; arthrogryposis multiplex congenita MONDO:0015168) PMID:25500261 PMID:26486031
- ANO10 (anoctamin 10): green, (biallelic; Spinocerebellar ataxia, autosomal recessive 10, MIM#613728) PMID:21092923 PMID:25182700
- DLX4: red, (monoallelic; Orofacial cleft 15, MIM#	616788) PMID:25954033 PMID:29738288
- GPR88: red, (biallelic; chorea, childhood-onset, with psychomotor retardation MONDO:0014839) PMID:27123486
- BCOR: green, (x-linked; Microphthalmia, syndromic 2, MIM# 300166; Oculofaciocardiodental syndrome) PMID:29974297
- FST: red, (monoallelic; Cleft lip and palate MONDO:0016044) PMID:31215115
- RMRP: green, (biallelic; Cartilage-hair hypoplasia MIM#250250) PMID:16244706 PMID:21396580
- FGB: green, (both monoallelic and biallelic (but biallelic mutations cause a more severe disease form); Afibrinogenaemia, congenital, MIM# 202400; Hypofibrinogenaemia, congenital, MIM# 202400) PMID:12393540 PMID:16195396
- LIM2: green, (both monoallelic and biallelic; Cataract 19, multiple types, MIM# 615277) PMID:27814360 PMID:11917274
- GDF9: green, (biallelic; Premature ovarian failure 14, OMIM# 618014) PMID:41783724 PMID:38942181
- NF1: green, (monoallelic; Leukemia, juvenile myelomonocytic 607785; Neurofibromatosis, familial spinal 162210)
- ATP2A1: green, (biallelic; Brody myopathy, OMIM # 601003) PMID:32040565
- TBR1 (T-box brain transcription factor 1): green, (monoallelic; Intellectual developmental disorder with autism and speech delay, MIM# 606053) PMID:25232744 PMID:30250039
- FRZB: red, (unknown; {Osteoarthritis susceptibility 1} MIM#165720) PMID:15210948
- BNIP1: amber, (biallelic; Spondylopeiphyseal dysplasia, Holling type, MIM# 621345) PMID:35266227 PMID:31344970
- CRTAP: green, (biallelic; Osteogenesis imperfecta, type VII MIM#610682) PMID:21955071 PMID:19846465
- ACHE: red, (unknown; [Blood group, Yt system] MIM#112100) PMID:8488842
- DUOXA1: amber, (both monoallelic and biallelic (but biallelic mutations cause a more severe disease form); congenital hypothyroidism MONDO:0018612) PMID:29650690 PMID:39988947
- MIR5004: red, (unknown)
- SYT1: green, (monoallelic; Baker-Gordon syndrome, MIM# 618218; MONDO:0033864) PMID:30107533
- CHMP3: amber, (biallelic; Hereditary spastic paraplegia (MONDO:0019064), CHMP3-related)
- SLC16A1: green, (both monoallelic and biallelic; Erythrocyte lactate transporter defect, MIM# 245340; Hyperinsulinemic hypoglycaemia, familial, 7, MIM# 610021) PMID:25390740 PMID:32170320
- DMP1: green, (biallelic; Hypophosphatemic rickets MIM#241520) PMID:32920683 PMID:17033625
- CNGA2 (cyclic nucleotide gated channel subunit alpha 2): red, (x-linked; Congenital anosmia) PMID:28572688
- MEPCE: red, (monoallelic; Intellectual disability; seizures) PMID:31467394
- SLITRK2: green, (x-linked; Intellectual developmental disorder, X-linked 111, MIM# 301107) PMID:35840571
- DNAL1: amber, (biallelic; Ciliary dyskinesia, primary, 16, MIM# 614017) PMID:21496787
- SLC33A1: green, (biallelic; Congenital cataracts, hearing loss, and neurodegeneration, MIM# 614482; Spastic paraplegia 42, autosomal dominant, MIM# 612539) PMID:31194315 PMID:19061983
- SYCE1 (synaptonemal complex central element protein 1): green, (biallelic; Premature ovarian failure 12, MIM# 616947; Spermatogenic failure 15	,MIM#616950) PMID:25062452 PMID:32917591
- ITPA: green, (biallelic; Inosine triphosphatase deficiency MIM#613850; Developmental and epileptic encephalopathy 35 MIM#616647) PMID:26224535 PMID:19498443
- RNU4ATAC: green, (biallelic; RNU4ATAC spectrum disorder MONDO:0100558; Microcephalic osteodysplastic primordial dwarfism, type I (MIM# 210710)) PMID:23794361 PMID:26522830
- KCNE5: red, (x-linked; Brugada syndrome, MONDO:0015263, KCNE5-related; Atrial fibrillation MONDO:0004981, KCNE5-related) PMID:18313602 PMID:16054468
- MT-ND2: green, (mitochondrial; Mitochondrial disease (MONDO:0044970), MT-ND2-related) PMID:26258512 PMID:16738010
- EXOSC9: green, (biallelic; Pontocerebellar hypoplasia, type 1D, MIM# 618065) PMID:30690203 PMID:29727687
- HARS1: green, (both monoallelic and biallelic (but biallelic mutations cause a more severe disease form); Charcot-Marie-Tooth disease, axonal, type 2W MIM#616625; Usher syndrome type 3B MIM#614504) PMID:32333447 PMID:32940403
- SPARC: green, (biallelic; Osteogenesis imperfecta, type XVII, MIM# 616507) PMID:26027498 PMID:34462290
- DNAH12: green, (biallelic; Spermatogenic failure 100, MIM# 621209) PMID:39071892 PMID:40146200
- MPP3: red, (unknown)
- JAG2: green, (biallelic; Muscular dystrophy, limb-girdle, autosomal recessive 27, MIM# 619566; muscular dystrophy)
- AMPD2 (adenosine monophosphate deaminase 2): green, (biallelic; Pontocerebellar hypoplasia, type 9, MIM#615809) PMID:23911318 PMID:27066553
- LTBP3: green, (both monoallelic and biallelic; Dental anomalies and short stature, MIM# 601216; Geleophysic dysplasia 3, MIM# 617809) PMID:19344874 PMID:25899461
- PDIA6: green, (biallelic; multiple congenital anomalies, MONDO:0019042, PDIA6-related) PMID:40974269 PMID:35856135
- ABCC8 (ATP binding cassette subfamily C member 8): green, (both monoallelic and biallelic; Maturity-onset diabetes of the young, type 12, MIM# 621196; Diabetes mellitus, noninsulin-dependent MIM#125853)
- PCCB: green, (biallelic; Propionicacidaemia - MIM#606054) PMID:7386459 PMID:9683601
- WWOX: green, (biallelic; Spinocerebellar ataxia, autosomal recessive 12, MIM# 614322; Developmental and epileptic encephalopathy 28, MIM# 616211) PMID:24456803 PMID:25411445
- BFSP1: green, (both monoallelic and biallelic; Cataract 33, multiple types, MIM# 611391) PMID:17225135 PMID:26694549
- GSTO2: red, (unknown)
- ZBTB18: green, (monoallelic; Mental retardation, autosomal dominant 22, MIM# 612337) PMID:27598823 PMID:29573576
- ARFGEF3: amber, (monoallelic; Dystonia, MONDO:0044807, ARFGEF3-related)
- STX5: amber, (biallelic; congenital disorder of glycosylation MONDO#0015286, STX5-related) PMID:34711829
- MBOAT7: green, (biallelic; intellectual disability MIM#617188) PMID:33335874 PMID:32645526
- POFUT1 (protein O-fucosyltransferase 1): green, (monoallelic; Dowling-Degos disease 2 (MIM# 615327)) PMID:23684010 PMID:29452367
- MYCBP2: red, (monoallelic; Neurodevelopmental disorder, MONDO:0700092, MYCBP2-related; corpus callosum abnormalities)
- SASS6: green, (biallelic; Microcephaly 14, primary, autosomal recessive, MIM# 616402) PMID:24951542 PMID:30639237
- GK: green, (x-linked; Glycerol kinase deficiency MIM#307030; Disorders of glycerol metabolism) PMID:27604308 PMID:8499912
- HSD17B3 (hydroxysteroid 17-beta dehydrogenase 3): green, (biallelic; Pseudohermaphroditism, male, with gynecomastia MIM#264300) PMID:8550739 PMID:11158067
- BFSP2: green, (monoallelic; Cataract 12, multiple types, MIM# 611597) PMID:10729115 PMID:10739768
- AGMO: green, (biallelic; Neurodevelopmental disorder, MONDO:0700092, AGMO-related) PMID:31555905
- EPB41L3: green, (biallelic; neurodevelopmental disorder with seizures, hypotonia, and brain imaging abnormalities MONDO:0030063) PMID:39292993
- MRAP: green, (biallelic; Glucocorticoid deficiency 2, MIM# 607398) PMID:15654338
- ADCY6: green, (biallelic; Lethal congenital contracture syndrome 8, OMIM # 616287; MONDO:0014570) PMID:24319099 PMID:26257172
- CDKN1B: green, (monoallelic; Multiple endocrine neoplasia type 4, MEN4, OMIM #610755) PMID:24819502 PMID:17030811
- DHRS9: amber, (biallelic; Genetic epilepsy, MONDO:0100575, DHRS9) PMID:40945732 PMID:32752300
- PIBF1: green, (biallelic; Joubert syndrome 33; OMIM #617767) PMID:26167768 PMID:30858804
- GTF2H5: green, (biallelic; Trichothiodystrophy 3, photosensitive, MIM# 616395; MONDO:0014619) PMID:30359777 PMID:28833524
- ZFP42: red, (unknown)
- PDX1: green, (both monoallelic and biallelic; Pancreatic agenesis 1 - MIM#260370 (AR); MODY, type IV - MIM#606392(AD)) PMID:9326926 PMID:10545531
- CA2: green, (biallelic; Osteopetrosis, autosomal recessive 3, with renal tubular acidosis, MIM#259730) PMID:34624559 PMID:33555497
- KCNJ2: green, (monoallelic; Andersen syndrome MIM#170390; Atrial fibrillation, familial, 9 MIM#613980) PMID:24383070
- ACADSB: green, (biallelic; 2-methylbutyrylglycinuria MIM#610006) PMID:17945527
- GZF1: green, (biallelic; Joint laxity, short stature, and myopia, MIM# 617662; Larsen-like syndrome) PMID:33009817 PMID:28475863
- CACNA2D1: green, (biallelic; Developmental and epileptic encephalopathy 110, MIM#	620149) PMID:35293990
- SPTB: green, (both monoallelic and biallelic; Spherocytosis, type 2 MIM# 616649; Elliptocytosis-3 MIM# 617948) PMID:19538529 PMID:8102379
- CNTNAP5: red, (monoallelic; Autism) PMID:20346443
- PIGY: amber, (biallelic; Hyperphosphatasia with mental retardation syndrome 6, MIM# 616809) PMID:26293662
- MICAL1: amber, (monoallelic; Autosomal dominant epilepsy with auditory features (ADEAF)) PMID:38705457 PMID:29394500
- WARS2: green, (biallelic; Parkinsonism-dystonia 3, childhood-onset, MIM# 619738; Neurodevelopmental disorder, mitochondrial, with abnormal movements and lactic acidosis, with or without ) PMID:29120065 PMID:31970218
- CASR: green, (both monoallelic and biallelic (but biallelic mutations cause a more severe disease form); Hyperparathyroidism, neonatal MIM#239200; Hypocalcemia, autosomal dominant MIM#601198) PMID:7916660 PMID:7726161
- UMOD (uromodulin): green, (monoallelic; Glomerulocystic kidney disease with hyperuricemia and isosthenuria 609886; Hyperuricemic nephropathy, familial juvenile 1 162000)
- SERPINB8: green, (biallelic; Peeling skin syndrome 5, MIM#617115) PMID:27476651
- RIPPLY2 (ripply transcriptional repressor 2): green, (biallelic; Spondylocostal dysostosis 6, MIM# 616566) PMID:25343988 PMID:33410135
- ITCH: green, (biallelic; Syndromic multisystem autoimmune disease due to ITCH deficiency, MONDO:0013245) PMID:20170897 PMID:31091003
- PAK6: red, (unknown)
- ISG15: green, (biallelic; Immunodeficiency 38, MIM# 616126) PMID:25307056 PMID:22859821
- EMG1: amber, (biallelic; Bowen-Conradi syndrome, MIM#211180) PMID:19463982 PMID:27798105
- PISD: green, (biallelic; Liberfarb syndrome, MIM# 618889; Intellectual disability) PMID:31263216 PMID:30858161
- ARSI (arylsulfatase family member I): red, (biallelic; Complex spastic paraplegia, MONDO:0015150) PMID:24482476
- PADI6: green, (biallelic; Pre-implantation embryonic lethality 2 MIM#617234; Multi locus imprinting disturbance in offspring) PMID:29693651 PMID:33583041
- SDHAF1: green, (biallelic; Mitochondrial complex II deficiency, nuclear type 2, MIM# 619166) PMID:19465911 PMID:26749241
- ARSA: green, (biallelic; Metachromatic leukodystrophy, MIM#250100)
- DNAAF1: green, (biallelic; Ciliary dyskinesia, primary, 13, MIM# 613193) PMID:19944400 PMID:19944405
- TSGA10: red, (biallelic; spermatogenic failure MONDO:0004983) PMID:28905369
- VWA8: green, (monoallelic; Retinitis pigmentosa 97, MIM#620422) PMID:37012052 PMID:40638000
- SMDT1: amber, (biallelic; Mitochondrial disease, MONDO:0044970, SMDT1-related) PMID:37454773
- GDF3: red, (monoallelic; Microphthalmia with coloboma 6, MIM# 613703; Microphthalmia, isolated 7, MIM# 613704) PMID:19864492
- TMEM106B (transmembrane protein 106B): green, (monoallelic; Leukodystrophy, hypomyelinating, 16, MIM# 617964) PMID:29186371 PMID:29444210
- ELMOD2: red, (unknown) PMID:16773575
- YWHAZ: amber, (monoallelic; Neurodevelopmental disorder, MONDO:0700092, YWHAZ-related) PMID:36001342 PMID:31024343
- SLC25A13: green, (biallelic; Citrullinemia, type II, neonatal-onset, MIM# 605814; Citrullinemia, adult-onset type II, MIM# 603471) PMID:21424115 PMID:11343052
- CD2AP: green, (both monoallelic and biallelic (but biallelic mutations cause a more severe disease form); focal segmental glomerulosclerosis 3, susceptibility to MONDO:0011917) PMID:30612599 PMID:17713465
- CHST6: green, (biallelic; Macular corneal dystrophy, MIM# 217800, MONDO:0009020) PMID:11818380 PMID:16207214
- DLG3: green, (x-linked; Intellectual developmental disorder, X-linked 90 MIM#300850) PMID:28777483 PMID:24721225
- TERB1: green, (biallelic; Infertility disorder, MONDO:0005047, TERB1-related) PMID:38277113 PMID:35172124
- SRD5A2: green, (biallelic; Pseudovaginal perineoscrotal hypospadias, MIM# 264600) PMID:1944596 PMID:12843198
- CARD10: red, (biallelic; Immunodeficiency 89 and autoimmunity, MIM#	619632) PMID:32238915
- ADCY5: green, (both monoallelic and biallelic; Dyskinesia, familial, with facial myokymia, MIM# 606703; MONDO:0011707) PMID:22782511 PMID:24700542
- TNNT1: green, (both monoallelic and biallelic; Nemaline myopathy 5, Amish type, MIM# 605355; Nemaline myopathy-5B with rigid spine and respiratory insufficiency (NEM5B), MIM#620386) PMID:10952871 PMID:32994279
- WDR62: green, (biallelic; Microcephaly 2, primary, autosomal recessive, with or without cortical malformations, MIM# 604317; MONDO:0011435) PMID:20890279 PMID:20729831
- CAMTA1: green, (monoallelic; Cerebellar ataxia, nonprogressive, with mental retardation (614756 AD)) PMID:32157189 PMID:22693284
- NTN1: green, (monoallelic; Mirror movements 4 MIM#618264; Hearing loss disorder, MONDO:0005365, NTN1-related) PMID:25763452 PMID:28945198
- AP2M1: green, (monoallelic; Intellectual developmental disorder 60 with seizures, MIM#	618587) PMID:31104773
- UNC93B1 (unc-93B1 regulator of TLR signaling): green, (both monoallelic and biallelic; Encephalopathy, acute, infection-induced (herpes-specific), susceptibility to, 1, MIM#610551; Autoinflammatory syndrome, MONDO:0019751, UNC93B1-related) PMID:16973841 PMID:29768176
- MCCC1: green, (biallelic; 3-Methylcrotonyl-CoA carboxylase 1 deficiency MIM#210200; Organic acidurias) PMID:27604308 PMID:11170888
- NID1: green, (monoallelic; Dandy-Walker malformation and occipital cephalocele; Hydrocephalus with or without seizures) PMID:23674478 PMID:25558065
- APOL1: amber, (monoallelic; {Glomerulosclerosis, focal segmental, 4, susceptibility to} 612551; {End-stage renal disease, nondiabetic, susceptibility to} OMIM:612551) PMID:29470556 PMID:20647424
- SREBF2: amber, (both monoallelic and biallelic; Neurocutaneous syndrome, MONDO:0042983, SREBF2-related; Hereditary spastic paraplegia, MONDO:0019064, SREBF2-related) PMID:38847193 PMID:39814172
- ACER3: green, (biallelic; Leukodystrophy) PMID:32816236 PMID:26792856
- MGA: amber, (monoallelic; Syndromic disease, MONDO:0002254, MGA-related; Premature ovarian failure 26, MIM#	621065) PMID:39600096 PMID:20044811
- STIL: green, (biallelic; Microcephaly 7, primary, autosomal recessive, MIM# 612703; MONDO:0012989) PMID:19215732 PMID:22989186
- HSD17B10: green, (x-linked; HSD10 mitochondrial disease, MIM# 300438)
- SEC24C: red, (biallelic; Neurodevelopmental disorder, MONDO:0700092, SEC24C-related) PMID:40131364
- GGT1: amber, (both monoallelic and biallelic; Glutathioninuria 231950) PMID:29483667 PMID:23615310
- BMPR1A: green, (monoallelic; BMPR1A-related juvenile polyposis syndrome MONDO:0700348) PMID:11381269
- LTBP4: green, (biallelic; Cutis laxa, autosomal recessive, type IC, MIM# 613177) PMID:22829427 PMID:19836010
- BLTP1: green, (biallelic; Alkuraya-Kucinskas syndrome, MIM# 617822) PMID:29290337 PMID:30906834
- LAS1L: green, (x-linked; Wilson-Turner syndrome, MIM# 309585) PMID:25644381 PMID:34653234
- FOXD1: green, (monoallelic; Recurrent pregnancy loss and repeated implantation failure susceptibility, MONDO:0000144, FOXD1-related) PMID:27805902 PMID:31395028
- CRLF1: green, (biallelic; Cold-induced sweating syndrome 1, MIM#272430) PMID:12509788 PMID:17436251
- CCDC91 (coiled-coil domain containing 91): amber, (monoallelic; Punctate palmoplantar keratoderma type III MONDO:0007047) PMID:38627542
- EHMT1: green, (monoallelic; Kleefstra syndrome 1 (MIM#610253)) PMID:19264732
- ARHGEF1: amber, (biallelic; Immunodeficiency 62, MIM#618459) PMID:30521495
- TBL1Y (transducin beta like 1 Y-linked): red, (other; Deafness, Y-linked 2, MIM# 400047) PMID:30341416
- TMEM222: green, (biallelic; Neurodevelopmental disorder with motor and speech delay and behavioural abnormalities, MIM# 619470; Intellectual disability) PMID:33824500
- SSR4: green, (x-linked; Congenital disorder of glycosylation, type Iy, MIM# 300934) PMID:24218363 PMID:26264460
- SLC1A2: green, (monoallelic; Developmental and epileptic encephalopathy 41, MIM# 617105) PMID:27476654 PMID:28777935
- RBFOX1: green, (monoallelic; Neurodevelopmental disorder (MONDO:0700092), RBFOX1-related) PMID:24664471 PMID:37962958
- FOCAD: green, (biallelic; Liver disease, severe congenital, MIM# 619991) PMID:35864190
- LDHA: green, (biallelic; Glycogen storage disease XI, MIM# 612933) PMID:2334430 PMID:1959923
- LIMK1: red, (monoallelic; Endocrine system disorder, MONDO:0005151, LIMK1-related) PMID:40491492
- ASCC1: green, (biallelic; Spinal muscular atrophy with congenital bone fractures 2, MIM#616867) PMID:30327447 PMID:12077347
- TNFRSF4: red, (biallelic; Immunodeficiency 16, MIM# 615593) PMID:23897980
- ASTN1: green, (biallelic; Cerebral malformation, MONDO:0016054, ASTN1-related) PMID:29706646 PMID:27431290
- GCM2: green, (both monoallelic and biallelic; Hyperparathyroidism 4, OMIM #617343; Hypoparathyroidism, familial isolated 2, OMIM #618883)
- POP1: green, (biallelic; Anauxetic dysplasia 2, OMIM:617396; Anauxetic dysplasia 2, MONDO:0054561) PMID:21455487 PMID:27380734
- EPX: red, (biallelic; [Eosinophil peroxidase deficiency] MIM#261500) PMID:7809065 PMID:11241847
- SIX6: green, (biallelic; Optic disc anomalies with retinal and/or macular dystrophy, MIM# 212550) PMID:23167593 PMID:24702266
- CR2: green, (biallelic; Immunodeficiency, common variable, 7, MIM# 614699) PMID:22035880 PMID:26325596
- MPL: green, (both monoallelic and biallelic; Myelofibrosis with myeloid metaplasia, somatic, MIM#254450; Thrombocythemia 2, MIM#601977, AD, SMu) PMID:28955303 PMID:26423830
- TAFAZZIN: green, (x-linked; Barth syndrome, MIM# 302060)
- PRIM1: green, (biallelic; Primordial dwarfism-immunodeficiency-lipodystrophy syndrome, MIM# 620005) PMID:33060134
- TLR8: green, (x-linked; Immunodeficiency 98 with autoinflammation, X-linked, MIM# 301078) PMID:33512449 PMID:34981838
- DNAAF19: green, (biallelic; Ciliary dyskinesia, primary, 17, MIM# 614679) PMID:22581229 PMID:32447765
- RAD21: green, (both monoallelic and biallelic (but biallelic mutations cause a more severe disease form); Mungan syndrome, 611376; Cornelia de Lange syndrome 4, 614701) PMID:31334757 PMID:25575569
- DISP1: green, (both monoallelic and biallelic; Holoprosencephaly 10, MIM# 621143) PMID:19184110 PMID:26748417
- TMEM167A: green, (biallelic; Microcephaly, epilepsy, and diabetes syndrome MONDO:0100328, TMEM167A-related)
- TCEAL1: green, (x-linked; Neurodevelopmental disorder with gait disturbance, dysmorphic facies and behavioral abnormalities, X-linked, MIM# 301094)
- SIM1: green, (monoallelic; congenital obesity; Prader-Willi-like syndrome) PMID:33434169 PMID:30926952
- MYADML2: red, (biallelic; MYADML2-related connective tissue disroder MONDO:0003900) PMID:32778762
- DOLK: green, (biallelic; DK1-CDG, MONDO:0012556; Congenital disorder of glycosylation, type Im, MIM# 610768) PMID:17273964 PMID:22242004
- TRDN: green, (biallelic; Cardiac arrhythmia syndrome, with or without skeletal muscle weakness, MIM# 615441) PMID:31983240 PMID:25922419
- PLXND1: green, (both monoallelic and biallelic; M bius syndrome, MONDO:0008006; Congenital heart defects, multiple types, 9, MIM# 620294) PMID:26068067 PMID:35396997
- ADGRG6: green, (biallelic; Lethal congenital contracture syndrome 9; OMIM #616503) PMID:30549416 PMID:26004201
- ENO3: green, (biallelic; glycogen storage disease due to muscle beta-enolase deficiency MONDO:0013046) PMID:11506403 PMID:31741825
- RP1: green, (both monoallelic and biallelic; Retinitis pigmentosa 1 MIM#180100) PMID:10391211 PMID:10465120
- KLHL7: green, (both monoallelic and biallelic; PERCHING syndrome (MIM#617055); Retinitis pigmentosa 42 (MIM#612943)) PMID:31953236 PMID:30300710
- PPARA: red, (monoallelic; Cholesterol metabolism disease MONDO:0045008, PPARA-related)
- HID1: green, (biallelic; Developmental and epileptic encephalopathy 105 with hypopituitarism	MIM#619983) PMID:33999436
- KRAS: green, (monoallelic; Cardiofaciocutaneous syndrome 2 615278; Noonan syndrome 3 609942) PMID:23059812 PMID:17056636
- SHANK1: green, (monoallelic; Neurodevelopmental disorder, MONDO:0700092, SHANK1-related) PMID:34113010 PMID:22503632
- PRKCH (protein kinase C eta): red, (biallelic; Alzheimer disease, MONDO:0004975, PRKCH-related) PMID:40591711
- KPNA3: green, (monoallelic; Spastic paraplegia-88 (SPG88), MIM#620106) PMID:34564892
- WNT11: green, (monoallelic; osteoporosis, MONDO:0005298; osteoarthritis, MONDO:0005178) PMID:34875064
- NCSTN: green, (monoallelic; Acne inversa, familial, 1 MIM#142690) PMID:20929727 PMID:21412258
- PAK1: green, (monoallelic; Intellectual developmental disorder with macrocephaly, seizures, and speech delay; OMIM #618158) PMID:31504246 PMID:30290153
- NUP205: red, (biallelic; Nephrotic syndrome, type 13, MIM#616893) PMID:26878725
- MYH10: green, (monoallelic; AD complex neurodevelopmental disorder  with or without congenital anomalies (MONDO:0100465)) PMID:24825879 PMID:24901346
- SLC29A1: red, (biallelic; Disorders of ectonucleotide and nucleic acid metabolism; Equilibrative nucleoside transporter 1 deficiency MONDO:0019052) PMID:35955904 PMID:25896650
- MAX: green, (monoallelic; {Pheochromocytoma, susceptibility to}, MIM# 171300; Polydactyly-macrocephaly syndrome, MIM# 620712) PMID:21685915 PMID:38141607
- IL10: green, (biallelic; Immune system disorder  MONDO:0005046, IL10-related; IL10-related early-onset inflammatory bowel disease MONDO:0016542) PMID:22236434 PMID:20951137
- SLC20A1: green, (monoallelic; Bladder-Exstrophy-Epispadias Complex (BEEC), MONDO:0017919, SLC20A1-related) PMID:32850778 PMID:27013921
- CRBN: amber, (biallelic; Intellectual developmental disorder, autosomal recessive 2 MIM#607417) PMID:15557513 PMID:28143899
- ARHGAP5: red, (monoallelic; Kallmann syndrome MONDO:0018800) PMID:39308770 PMID:36178483
- COLEC10: green, (biallelic; 3MC syndrome 3, MONDO:0009554; 3MC syndrome 3, OMIM:248340) PMID:28301481 PMID:34740859
- PCYT2: green, (biallelic; Spastic paraplegia 82, autosomal recessive 618770; global developmental delay)
- OPN1SW: green, (monoallelic; Colourblindness, tritan - MIM#190900) PMID:1531728 PMID:2937147
- RXFP2: green, (biallelic; Infertility; cryptorchidism) PMID:31167797 PMID:20963592
- BRAF: green, (monoallelic; Noonan syndrome 7, MIM# 613706; Cardiofaciocutaneous syndrome, MIM# 115150) PMID:19206169 PMID:18042262
- ADPRS: green, (biallelic; Neurodegeneration, childhood-onset, stress-induced, with variable ataxia and seizures, MIM#618170) PMID:30100084 PMID:30401461
- CIITA: green, (biallelic; Bare Lymphocyte Syndrome, type II, complementation group A MIM# 209920; varied ID) PMID:8402893 PMID:9099848
- SARDH: amber, (biallelic; Sarcosinemia MIM#268900; Disorders of serine, glycine or glycerate metabolism) PMID:22825317 PMID:27604308
- SPTLC2: green, (monoallelic; Neuropathy, hereditary sensory and autonomic, type IC, 613640; MONDO:0013337) PMID:20920666 PMID:23658386
- ACAD9: green, (biallelic; Mitochondrial complex I deficiency, nuclear type 20 MIM#611126) PMID:30025539
- WDHD1: green, (biallelic; microcephalic osteodysplastic primordial dwarfism, MONDO:0000060) PMID:41962535
- EMC1: green, (both monoallelic and biallelic; Cerebellar atrophy, visual impairment, and psychomotor retardation, MIM# 616875) PMID:26942288 PMID:29271071
- OSTM1 (osteoclastogenesis associated transmembrane protein 1): green, (biallelic; Osteopetrosis, autosomal recessive 5 (MIM#259720)) PMID:12627228 PMID:15108279
- KYNU: green, (biallelic; Hydroxykynureninuria MIM#236800; Vertebral, cardiac, renal, and limb defects syndrome 2 MIM#617661) PMID:17334708 PMID:28792876
- RNF168: green, (biallelic; RIDDLE syndrome MIM# 611943; Radiosensitivity) PMID:19203578 PMID:21394101
- ANKRD11: green, (monoallelic; KBG syndrome, MIM # 148050) PMID:31191201 PMID:31337854
- CUL1: green, (monoallelic; Neurodevelopmental disorder, MONDO:0700092, CUL1-related)
- FOXF1: green, (monoallelic; Alveolar capillary dysplasia with misalignment of pulmonary veins, MIM# 265380) PMID:23505205 PMID:27071622
- PRDM10: red, (monoallelic; Birt-Hogg-Dube syndrome 2, MIM# 620459) PMID:36440963
- KAAG1: red, (unknown)
- CANT1 (calcium activated nucleotidase 1): green, (biallelic; Desbuquois dysplasia 1 MIM#251450; Epiphyseal dysplasia, multiple, 7, MIM# 617719) PMID:19853239 PMID:21037275
- POPDC3: green, (biallelic; Muscular dystrophy, limb-girdle, autosomal recessive 26, MIM# 618848) PMID:31610034
- SLC25A3: green, (biallelic; Mitochondrial phosphate carrier deficiency, MIM# 610773) PMID:17273968 PMID:21763135
- SLC7A2: amber, (biallelic; Leukodystrophy, MONDO:0019046, SLC7A2-related) PMID:41015522
- SLC37A4: green, (both monoallelic and biallelic; Glycogen storage disease Ib 232220; Glycogen storage disease Ic 232240) PMID:33964207 PMID:9675154
- PORCN: green, (x-linked; Focal dermal hypoplasia, MIM# 305600)
- VPS26C: red, (monoallelic; Neurodevelopmental disorder (MONDO:0700092), DSCR3-related) PMID:31845315
- GLIS1: red, (biallelic; Increased ocular pressure; Glaucoma MONDO:0005041) PMID:34385434
- KIF17 (kinesin family member 17): red, (biallelic; Microphthalmia, isolated, with coloboma MONDO:0000170, KIF17-related) PMID:33922911 PMID:30458707
- IRF2BPL: green, (monoallelic; Neurodevelopmental disorder with regression, abnormal movements, loss of speech, and seizures, MIM#618088) PMID:30057031
- HUWE1: green, (x-linked; Intellectual developmental disorder, X-linked syndromic, Turner type MIM#309590) PMID:30797980 PMID:29180823
- GATA3: green, (monoallelic; Hypoparathyroidism, sensorineural deafness, and renal dysplasia, MIM# 146255) PMID:10935639 PMID:11389161
- FSHB: green, (biallelic; Hypogonadotropic hypogonadism 24 without anosmia MONDO:0009239) PMID:8220432 PMID:9280841
- KIF5A: green, (monoallelic; Neuropathy; Spastic paraplegia 10, autosomal dominant, MIM# 604187) PMID:30057544 PMID:29892902
- PACS1: green, (monoallelic; Schuurs-Hoeijmakers syndrome (MIM# 615009)) PMID:26842493 PMID:23159249
- PLK4: green, (biallelic; Microcephaly and chorioretinopathy, autosomal recessive, 2, MIM# 616171) PMID:25344692 PMID:25320347
- TP53RK: green, (biallelic; Galloway-Mowat syndrome 4, MIM# 617730) PMID:28805828 PMID:30053862
